Curated Gene Ontology annotations of one organism
Evidence codes: IDA direct assay; ISS sequence or structural similarity; NAS non-traceable author statement

defense response to Gram-negative bacterium (biological process, GO:0050829)
- C0HKX3 (Apidaecin +A): involved in, IDA PMID:7929322

negative regulation of fibrinolysis (biological process, GO:0051918)
- D8KY58 (Kunitz-type serine protease inhibitor Bt-KTI): involved in, IDA PMID:23164714

venom-mediated suppression of fibrinolysis (biological process, GO:0140099)
- D8KY58: involved in, IDA PMID:23164714

serine-type endopeptidase inhibitor activity (molecular function, GO:0004867)
- D8KY58: enables, IDA PMID:23164714

toxin activity (molecular function, GO:0090729)
- D8KY58: enables, IDA PMID:23164714

chromosome (cellular component, GO:0005694)
- Hex70a (Hexamerin 70a): located in, ISS

cytoplasm (cellular component, GO:0005737)
- Hex110 (Hexamerin 110): located in, ISS
- Hex70a: located in, ISS
- Hex70c (Hexamerin 70c): located in, ISS
- Hex70b (Hexamerin 70b): located in, ISS

extracellular region (cellular component, GO:0005576)
- Hex110: located in, ISS
- Hex70a: located in, ISS
- Hex70c: located in, ISS
- D8KY58: located in, NAS PMID:23164714
- Hex70b: located in, ISS
- C0HKX3: located in, IDA (part of hemolymph) PMID:7929322

nucleus (cellular component, GO:0005634)
- Hex110: located in, ISS
- Hex70a: located in, ISS
- Hex70c: located in, ISS
- Hex70b: located in, ISS

Organism: Bombus terrestris
